abnormal molar socket morphology
Mus musculus, Mouse Genome Informatics, Mammalian Phenotype annotations of single-gene genotypes

any structural anomaly of any of the cavities or sockets in the alveolar process of the mandible or maxilla, in which the roots of molar teeth are held by fibers of the periodontal ligament

Identifier: MP:0030489
Synonyms: abnormal molar alveolus morphology; abnormal molar tooth alveolus morphology; abnormal molar tooth socket morphology
Parent terms: is a abnormal tooth socket morphology

Genes whose perturbation gives this phenotype (1):
- Nfic (nuclear factor I/C): Nfic<tm1Rmg>/Nfic<tm1Rmg> PMID:12529411
